# achromatopsia 2

Organism: Xenopus tropicalis
Source: Alliance of Genome Resources disease annotations
Evidence codes: IEA electronic annotation

An achromatopsia that has material basis in homozygous or compound heterozygous mutation in the CNGA3 gene on chromosome 2q11.

Associated genes (1):
- cnga3 (cyclic nucleotide gated channel alpha 3): implicated via orthology, IEA based on CNGA3 (Hsa), Cnga3 (Mmu)

Identifier: DOID:0110007
Synonyms: ACHM2; CNGA3-RELATED RETINOPATHY; RMCH2; Rod monochromacy 2; Rod monochromatism 2; total color blindness
Parent terms: is a autosomal recessive disease; is a achromatopsia
